# Xpf – PBSX Prophage iModulon

Organism: Bacillus subtilis 168
Source: iModulonDB, dataset nicolas
Method: independent component analysis of an RNA expression compendium
Expression variance explained: 0.66%

Member genes:
- ybfG (BSU_02200): putative pepdidoglycan binding protein [Cell wall/membrane/envelope biogenesis]
- xlyB (BSU_12460): N-acetylmuramoyl-L-alanine amidase [Cell wall/membrane/envelope biogenesis]
- S456 (new_1325005_1325095): 5'UTR of xtmA
- xtmA (BSU_12570): PBSX terminase (small subunit) [Replication, recombination and repair]
- xtmB (BSU_12580): PBSX terminase (large subunit) [Function unknown]
- xkdE (BSU_12590): unknown [Function unknown]
- xkdF (BSU_12600): unknown [Replication, recombination and repair]
- xkdG (BSU_12610): unknown [Function unknown]
- ykzL (BSU_12619): unknown
- xkdH (BSU_12620): unknown
- xkdI (BSU_12630): unknown [Function unknown]
- xkdJ (BSU_12640): unknown [Function unknown]
- ykzM (BSU_12649): unknown [Function unknown]
- xkdK (BSU_12650): unknown [Function unknown]
- xkdM (BSU_12660): unknown [Function unknown]
- S457 (new_1334248_1334338): intergenic region
- xkdN (BSU_12671): unknown [Function unknown]
- xkzB (BSU_12672): unknown
- xkdO (BSU_12680): unknown [Replication, recombination and repair]
- xkdP (BSU_12690): unknown [Function unknown]
- xkdQ (BSU_12700): unknown [Carbohydrate transport and metabolism]
- xkdR (BSU_12710): unknown [Function unknown]
- xkdS (BSU_12720): unknown [Function unknown]
- xkdT (BSU_12730): unknown [Function unknown]
- xkdU (BSU_12740): unknown [Function unknown]
- xkzA (BSU_12749): unknown [Function unknown]
- xkdV (BSU_12750): unknown [Function unknown]
- xkdW (BSU_12760): unknown [Function unknown]
- xkdX (BSU_12770): unknown [Function unknown]
- xepA (BSU_12780): PBSX prophage lytic exoenzyme [Function unknown]
- xhlA (BSU_12790): unknown [Function unknown]
- xhlB (BSU_12800): putative holin [Function unknown]
- xlyA (BSU_12810): N-acetylmuramoyl-L-alanine amidase [Cell wall/membrane/envelope biogenesis]

Regulator: Xpf
Function: Prophage element that induces production of bacteriocin and cell lysis in response to DNA-damaging agents
Category: Mobile Genes
Overlap with the known regulon: precision 88%, recall 100%
